Organism: Homo sapiens
Source: Enrichr library Rummagene transcription factors
Set type: gene sets mined from supplementary tables of open-access papers
Resource: https://rummagene.com/

Genes (1062):
A2M, ABCB11, ABCC2, ABCC4, ABCE1, ABCG2, ABHD14B, ABI1, ABLIM1, ABR, ACAA1, ACACA, ACCS, ACOX2, ACP2, ACP3, ACSBG1, ACSL1, ACTA2, ACTC1, ACTG1, ACTG2, ACTN1, ACTR2, ACTR3,
ACY1, ADAM9, ADAMTS9, ADHFE1, ADIPOR1, ADM, ADORA3, AEBP1, AFAP1, AFDN, AGXT2, AHSG, AIFM2, AIMP2, AKAP11, AKAP12, AKIRIN2, AKR1D1, AKR7A2, AKR7A3, AKR7L, ALB, ALCAM, ALDH16A1, ALDH1A1,
ALDH1L1, ALDH1L2, ALDOA, ALOX12, AMD1, AMMECR1L, AMOTL2, ANAPC5, ANKFY1, ANP32B, ANTXR1, ANTXR2, ANXA1, ANXA2, ANXA2P2, ANXA5, ANXA7, ANXA8, ANXA8L1, ANXA9, AP1S2, AP2B1, AP3S1, APCS, APOA1,
APOA4, APOB, APOC3, APOE, APOH, APP, AQP1, ARF3, ARF4, ARG1, ARHGAP21, ARHGAP22, ARHGDIB, ARHGEF1, ARHGEF2, ARID5A, ARL2, ARL6IP5, ARL6IP6, ARL8B, ARMH4, ARPC3, ARPC4, ARPC5, ARSK,
ARVCF, ASAP1, ASAP3, ASF1B, ASIC3, ASPN, ASTN2, ATAT1, ATF4, ATF6B, ATG3, ATP13A3, ATP1B3, ATP2A3, ATP5MK, ATXN7L3, AVPI1, AVPR2, AXL, B4GALNT1, BAIAP2L1, BASP1, BCKDK, BDH2, BET1L,
BEX3, BHLHE40, BMP1, BNIP3L, BPI, BROX, BTG3, BUD31, C1GALT1, C1QA, C1QB, C1QBP, C1R, C3, C4A, C4B, C4B_2, C7, CA2, CA5B, CALD1, CALM2, CALU, CAMK4, CAPG,
CAPN2, CAPRIN1, CAPZA2, CARD6, CAST, CAT, CAV1, CAVIN1, CBFB, CBR1, CCDC185, CCL2, CCN1, CCN2, CCND2, CCNG1, CCNG2, CCPG1, CCT2, CCT3, CCT4, CCT6A, CD164, CD19, CD47,
CD63, CD74, CD82, CDAN1, CDC42, CDC42EP3, CDCA7L, CDH11, CDH16, CDK4, CDO1, CDV3, CEBPA, CEBPD, CELSR2, CEP192, CEP76, CES3, CFB, CFH, CFI, CFL1, CFLAR, CGGBP1, CHIC2,
CHMP5, CHPT1, CHRM2, CINP, CIT, CKAP4, CKMT1A, CKMT1B, CKS2, CLDN11, CLDN3, CLEC4E, CLIC1, CLIP2, CMTM3, CMTM5, CNMD, CNN2, CNNM4, CNR1, CNRIP1, COBLL1, COG3, COL14A1, COL15A1,
COL1A1, COL1A2, COL2A1, COL3A1, COL5A2, COL6A1, COL6A3, COL8A1, COPG1, COPS5, CORO1C, COX5A, CPB2, CPNE1, CPNE8, CPQ, CPS1, CRTAP, CRYZ, CSDC2, CSF3, CSNK2A1, CSNK2A3, CTH, CTSA,
CTSD, CTSH, CTSK, CTSL, CTSV, CXCL12, CYB5A, CYBRD1, CYP2A13, CYP2A6, CYP2A7, CYP2C18, CYP2C19, CYP2C9, CYP2E1, CYRIB, DAG1, DALRD3, DAPK3, DBP, DCAF5, DCBLD2, DCN, DCTN2, DCX,
DDIT4, DDR2, DDX3X, DDX54, DECR1, DECR2, DEK, DENND2B, DENR, DESI2, DGAT1, DGAT2, DHX15, DHX34, DLG5, DLL4, DMBT1, DNAJB4, DNAJC13, DOCK7, DOK4, DPAGT1, DPEP1, DPH6, DPYSL3,
DRAM1, DSP, DST, DSTN, DUSP1, DUSP6, DUT, DYNC1I2, DYNC1LI1, DYNLL1, DYRK1A, DZIP1, ECHS1, ECI1, ECM1, ECM2, EDC4, EEF1A1, EEF1A1P5, EEF1B2, EEF1E1, EEF1G, EEF2, EFEMP1, EFEMP2,
EFNA1, EGR1, EIF1, EIF3A, EIF3D, EIF3E, EIF3G, EIF3M, EIF4A2, EIF4B, EIF4G2, EIF4G3, ELF3, ELK3, ELL3, EMC10, EMP1, EMP3, ENAH, ENO1, ENPEP, ENPP6, ENTPD5, EPAS1, EPB41L1,
EPB41L2, EPHB6, EPHX1, EPHX2, EPS15, ERCC1, ESAM, ESD, ESR1, ESYT2, ETNPPL, ETV1, EVI5, F5, F9, FABP1, FABP2, FADS6, FAH, FAM162A, FAN1, FARP1, FASTKD4, FBP1, FBXO22,
FCER1G, FCGR3A, FCGR3B, FCN1, FCN2, FERMT2, FETUB, FGA, FGB, FGF7, FGG, FHIP2B, FHL2, FKBP1A, FKBP1C, FMO1, FMO5, FMOD, FN1, FNDC3B, FOLR2, FOLR3, FOS, FOSL1, FOXP1,
FRMD4B, FSCN1, FSTL1, FXR1, GALM, GALNT14, GALP, GAMT, GAPDH, GATM, GBA1, GC, GCDH, GFI1B, GHR, GJA1, GLMP, GLS, GMFB, GNAI1, GNAI2, GNB2, GNB4, GNG12, GNGT1,
GOLT1B, GORASP1, GPAM, GPC1, GPD1, GPX3, GRAMD1A, GRAMD1C, GRB7, GSTA1, GSTA2, GSTA3, GSTA5, GSTK1, GSTM1, GSTM5, GSTO1, GTF2E2, GTF2H1, GTPBP1, GUCA2A, GUCD1, GYG1, HACD4, HAX1,
HBA1, HBA2, HBB, HBD, HBE1, HBEGF, HCCS, HCK, HDAC3, HDAC6, HGD, HHIPL2, HIBADH, HK1, HLA-DQA1, HLA-DQA2, HLA-DQB1, HLA-DQB2, HLA-DRA, HNRNPF, HP, HPD, HPN, HPR, HSBP1,
HSD17B11, HSD17B6, HSDL2, HSPA4L, HSPA5, HSPA8, HSPG2, HTRA1, HTRA3, HUS1, ID3, IDH2, IER3, IGF1R, IGF2R, IGLL1, IGLL5, IHH, IL17RB, IL6, ILK, IMPDH2, INPP1, IPO7, IQGAP2,
IRF1, IRF2BPL, IRX3, ITGA5, ITIH2, ITIH3, JAML, JCHAIN, JPT1, JUNB, KANK2, KANSL1L, KARS1, KAT2A, KCNE4, KCNN4, KCNQ1, KCTD1, KEL, KIAA0930, KIF5B, KLF1, KLF6, KLHDC8A, KLHDC8B,
KPNA3, KPNA4, KPNB1, KRT8, KTN1, LAMA4, LAMC1, LAPTM5, LARP6, LDHA, LECT2, LEPROT, LGALS1, LGALS3, LGALS8, LGR4, LIF, LIMS2, LITAF, LMNA, LOXL2, LPP, LRATD2, LRRC59, LSP1,
LTB4R, LTBP1, LTBP4, LTBR, LTF, LUC7L3, LUM, LXN, LYVE1, LYZ, M6PR, MAN2B1, MAOA, MAOB, MAP1B, MAP2K3, MAP3K20, MAP4K4, MARCKSL1, MATR3, MBNL1, MBNL2, MBTD1, MCM2, MCM5,
MCPH1, MCRS1, MED1, MED21, MED29, MEMO1, MEP1B, MESD, MEST, MEX3C, MFAP3L, MFSD12, MGAT4A, MGST1, MICAL1, MID2, MIOX, MKNK2, MME, MMP14, MMP2, MPIG6B, MRPL48, MRPS17, MRPS9,
MSANTD4, MSN, MST1, MST1L, MT1X, MT2A, MTARC2, MTMR2, MTMR6, MTPN, MUC4, MYH1, MYH11, MYH9, MYO1D, MYO5A, MYOF, NAA50, NACA, NADSYN1, NAP1L1, NARS1, NCKAP1, NCOA5, NDOR1,
NDRG2, NEDD4L, NEUROD4, NEXN, NHERF1, NIPSNAP1, NIT2, NKAP, NME1-NME2, NME2, NME2P1, NOSIP, NOTCH2, NPC1, NPHP3, NPM1, NPTN, NUDT1, NUDT21, NUTF2, NXN, NXNL2, OAS2, OAZ2, OCA2,
OCLN, OLA1, OPRM1, OR1M1, OR52I1, OR52I2, ORAI3, ORC6, ORM1, ORM2, OTUD5, P2RX4, P3H1, PABPC1, PABPC3, PABPC4, PAH, PALLD, PAPOLA, PARP12, PARVA, PCED1A, PCM1, PCNA, PCOLCE,
PCOLCE2, PCSK7, PDCD1, PDCD11, PDCD6, PDGFRB, PDIA3, PDIA6, PDK4, PDLIM5, PDLIM7, PDZK1IP1, PEF1, PENK, PGAM1, PGAM2, PGAM4, PGAP6, PGD, PGK1, PGM2, PHLDA3, PIGQ, PIGR, PIK3R1,
PINK1, PIP4K2C, PITHD1, PKD2, PKM, PKN1, PLA2G12B, PLAC9, PLEKHF1, PLEKHG2, PLEKHJ1, PLEKHM2, PLG, PLS3, PLSCR3, PLVAP, PLXNA2, PMAIP1, PNKD, POGLUT2, POLDIP3, POMT1, PPIF, PPP1R12A, PPP1R3B,
PPT1, PRAF2, PRDM5, PREB, PREP, PRICKLE2, PRKAR1A, PRKAR2A, PRKCD, PROS1, PRP4K, PRPSAP2, PRRX1, PRSS23, PRSS8, PSAT1, PSMC6, PSMD5, PSMD7, PSMF1, PSPH, PTBP3, PTGR2, PTPN11, PTPN13,
PTPN6, PTS, PWWP3B, PYGM, R3HCC1, RAB11FIP4, RAB18, RAB1A, RAB2A, RAB4B, RABGAP1, RAC1, RACGAP1, RACK1, RAG2, RANBP1, RANBP3, RAP1B, RAP1BL, RAP1GDS1, RARA, RARRES2, RASL11B, RBBP4, RBBP9,
RBFOX2, RBM3, RBMS1, RBP4, RBPMS, RCAN1, RCC2, RCN1, RCN2, RDH16, REXO2, RFTN2, RGS3, RHOA, RHOF, RHPN2, RHPN2P1, RIOK3, RNASE4, RNASEH2B, RND3, RNF128, RNF215, RNF31, RNH1,
RNPC3, RPH3AL, RPL12, RPL15, RPL17, RPL18A, RPL19, RPL22L1, RPL24, RPL26, RPL26L1, RPL28, RPL29, RPL3, RPL34, RPL36A, RPL37A, RPL37AP8, RPL39, RPL4, RPL5, RPL7, RPL7A, RPL8, RPL9,
RPS12, RPS15, RPS15A, RPS17, RPS2, RPS21, RPS23, RPS27, RPS27A, RPS4X, RPS5, RPS6KA1, RPS6KA5, RPS8, RPS9, RPSA, RPSA2, RRAGC, RRAS, RRP9, RSU1, RTN4, RUVBL1, RYK, SAR1B,
SASH3, SCP2, SCPEP1, SCRN1, SCRN2, SDC2, SDCBP, SEC31A, SELENOH, SELENOI, SELENON, SELENOP, SEMA3C, SEPHS2, SERBP1, SERF2, SERPINA1, SERPINA3, SERPINC1, SERPINE2, SERPING1, SERPINH1, SF3A3, SFRP2, SGCD,
SGCE, SGSM3, SH3BP2, SH3BP4, SH3D19, SH3TC2, SIRT2, SLC15A2, SLC16A4, SLC1A1, SLC22A1, SLC22A15, SLC22A7, SLC23A2, SLC25A3, SLC26A6, SLC2A1, SLC31A1, SLC33A2, SLC34A1, SLC35G3, SLC35G4, SLC35G5, SLC35G6, SLC38A2,
SLC39A6, SLC44A4, SLC46A1, SLC46A3, SLC71A2, SLC7A7, SMC5, SMOX, SMPDL3A, SMPDL3B, SMPX, SMTNL2, SNRNP27, SNX5, SNX9, SOX4, SPARC, SPARCL1, SPI1, SPICE1, SPINT2, SPSB2, SQLE, SSH1, SSR4,
ST3GAL3, ST6GAL1, STARD8, STAT1, STC2, STRAP, STX17, STX18, STX4, SUPT4H1, SUPT5H, SUZ12, SYNCRIP, SYPL1, TADA2A, TAF9, TAGLN, TAX1BP1, TAX1BP3, TBC1D13, TBCA, TC2N, TCF12, TCP11L1, TDP2,
TEAD1, TEX264, TF, TFG, TFRC, TGIF1, THAP2, THBS1, THBS2, THOC7, THUMPD3, THYN1, TIE1, TIMP2, TIMP3, TLN1, TM2D2, TM4SF5, TMED5, TMEM11, TMEM123, TMEM165, TMEM167B, TMEM184C, TMEM38A,
TMEM45B, TMEM97, TMSB4X, TNFRSF12A, TNK1, TOR1AIP2, TPI1, TPM1, TPM4, TPST1, TRIO, TRUB2, TSKU, TSPAN1, TSPAN18, TSPAN3, TST, TTC28, TTLL4, TTYH1, TUBA1A, TUBA1B, TUBA1C, TUBB, TUBB2B,
TUBGCP2, TXN, TXNIP, TXNL1, TYMS, UAP1, UBE2N, UBE2NL, UCHL1, UNC13C, UQCR11, URM1, UROC1, USP13, USP53, UTP14A, UTP14C, UVRAG, VAPA, VARS1, VAT1, VCAN, VEGFC, VGLL3, VIM,
VMP1, VPS26A, VPS35, VPS37B, VPS41, VTN, WARS1, WDR25, WDR73, WSB1, XAF1, XIRP2, XPC, XPNPEP2, XPO1, YAP1, YIF1A, YWHAH, YWHAQ, YWHAZ, ZBTB39, ZCCHC14, ZCCHC17, ZDHHC1, ZEB2,
ZFAND5, ZFP36L1, ZMAT3, ZNF354A, ZNF362, ZNF551, ZNF569, ZNF592, ZNF768, ZNRF3, ZWINT, ZYX

Gene list: PMC3296722-pone.0032481.s009.xlsx-Sheet 1 MSC Vs references-Gene Symbol MSC
Study: PMC3296722
